# PE(22:6(4Z,7Z,10Z,13Z,16Z,19Z)/24:1(15Z))

Organism: Homo sapiens
Source: Harmonizome dataset HMDB Metabolites of Enzymes
Set type: metabolite
Association: protein-metabolite associations by manual literature curation
Measurement: association by literature curation

Genes (42):
ABHD4, ATP10A, ATP10B, ATP10D, ATP11A, ATP11B, ATP11C, ATP8A1, ATP8A2, ATP8B1, ATP8B2, ATP8B3, ATP8B4, ATP9A, CEPT1, NAPEPLD, PEBP1, PEBP4, PEMT, PISD, PLA2G10, PLA2G12B, PLA2G1B, PLA2G2D, PLA2G2E,
PLA2G2F, PLA2G3, PLA2G4A, PLA2G4B, PLA2G5, PLA2G6, PLD1, PLD2, PLD3, PLD4, PLSCR1, PLSCR2, PLSCR3, PLSCR4, PLSCR5, PLTP, SELENOI

Link: http://www.hmdb.ca/metabolites/HMDB09707
